Relations of Homo sapiens ACP1 in curated interaction databases, through Pathway Commons

ACP1 interacts with AAR2 (BioGRID) [PMID 28515276]; ABRACL (BioGRID) [PMID 26344197]; ACE2 (BioGRID) [PMID 36057605]; ACTB (IntAct/BioGRID) [PMID 28514442, 33961781]; ACTBL2 (IntAct/BioGRID) [PMID 28514442, 33961781]; ADA (BioGRID) [PMID 26344197]; ADSL (BioGRID) [PMID 28675297]; BARD1 (BioGRID) [PMID 22990118]; BRD4 (BioGRID) [PMID 32416067]; CCNF (BioGRID) [PMID 36114006]; CD274 (BioGRID) [PMID 32941674]; CDC34 (BioGRID) [PMID 29564676]; CDK2 (BioGRID) [PMID 21319273]; CFTR (IntAct) [PMID 29924966, 36012204]; CLUAP1 (BioGRID) [PMID 29615496]; COPS5 (IntAct/BioGRID) [PMID 21145461]; CTNNB1 (BioGRID/HPRD) [PMID 12438242]; DDRGK1 (BioGRID) [PMID 32807901]; DLD (IntAct/BioGRID) [PMID 29128334]; DNAJA3 (BioGRID) [PMID 33957083]; DNAJB11 (BioGRID) [PMID 33957083]; DNAJB7 (BioGRID) [PMID 33957083]; DNAJC13 (BioGRID) [PMID 27432908]; DNAJC27 (BioGRID) [PMID 33957083]; DNAJC3 (BioGRID) [PMID 33957083].
ACP1 interacts with DUSP1 (BioGRID) [PMID 27432908]; DUSP12 (BioGRID) [PMID 27432908]; DUSP2 (BioGRID) [PMID 27432908]; DUSP28 (BioGRID) [PMID 27432908]; E2F4 (BioGRID) [PMID 35253629]; EGFR (BioGRID) [PMID 24797263]; EIF1B (IntAct) [PMID 17353931]; EIF6 (IntAct) [PMID 17353931]; EP300 (BioGRID) [PMID 30110629]; EPB41 (IntAct) [PMID 17353931]; EPHA2 (BioGRID/HPRD) [PMID 12167657]; EPHB1 (BIND/BioGRID/HPRD) [PMID 9499402]; EPHB2 (BioGRID/HPRD) [PMID 9499402]; ERBB2 (IntAct/BioGRID) [PMID 31980649]; FABP4 (HPRD) [PMID 1304913]; FN1 (BioGRID) [PMID 19738201]; FNBP1L (IntAct/BioGRID/HPRD) [PMID 16169070]; FYN (HPRD) [PMID 9038134]; GADD45GIP1 (BioGRID) [PMID 27432908]; GOT1 (BioGRID) [PMID 26344197]; IKBKE (IntAct) [PMID 17353931]; INSR (BioGRID/HPRD) [PMID 1304913, 9299573]; ITGA4 (BioGRID) [PMID 22623428]; KDR (BioGRID/HPRD) [PMID 10608891]; LCK (HPRD) [PMID 9038134].
ACP1 interacts with LRRK2 (IntAct) [PMID 31046837]; MAP4K1 (BioGRID) [PMID 32640226]; MAPT (IntAct) [PMID 35063084]; MAT2A (BioGRID) [PMID 28675297]; MCM2 (BioGRID) [PMID 25963833]; MRPL20 (IntAct/BioGRID/HPRD) [PMID 16169070]; MYC (BioGRID) [PMID 29467282]; NR3C1 (IntAct) [PMID 20195357]; NUP35 (BioGRID) [PMID 32344865]; OPTN (IntAct) [PMID 32814053]; PAICS (BioGRID) [PMID 28675297]; PAK2 (IntAct) [PMID 17353931]; PCBP1 (BioGRID) [PMID 26344197]; PDIA6 (BioGRID) [PMID 28675297]; PGRMC1 (BioGRID) [PMID 31067491]; PITPNA (BioGRID) [PMID 26344197]; PLEKHA4 (BioGRID) [PMID 31091453]; POTEE (IntAct/BioGRID) [PMID 28514442, 33961781]; PPIL3 (BioGRID) [PMID 26344197]; PRDM11 (IntAct/BioGRID) [PMID 24981860]; PRDX4 (BioGRID) [PMID 28675297]; PRKN (BioGRID) [PMID 32929329, 35256949]; PRMT1 (BioGRID) [PMID 28675297]; PTEN (BioGRID) [PMID 28675297, 29117568]; RHOA (IntAct) [PMID 34591642].
ACP1 interacts with RIOK1 (IntAct/BioGRID) [PMID 32707033]; RPL12 (BioGRID) [PMID 22939629]; SFMBT1 (IntAct/BioGRID/HPRD) [PMID 16189514]; SPTAN1 (HPRD) [PMID 11971983]; TALDO1 (BioGRID) [PMID 26344197]; TDP2 (BioGRID) [PMID 28675297]; TES (BioGRID) [PMID 28378594]; TESK1 (IntAct/BioGRID) [PMID 32707033]; TEX101 (IntAct/BioGRID) [PMID 30097533]; TGOLN2 (BioGRID) [PMID 35696571]; TKT (BioGRID) [PMID 26344197]; TKTL2 (BioGRID) [PMID 26344197]; TNIK (IntAct) [PMID 17353931]; TNK1 (IntAct/BioGRID) [PMID 32707033]; TRIM14 (BioGRID) [PMID 29053956]; TRIM28 (BioGRID) [PMID 29955894]; TRIM67 (BioGRID) [PMID 36215168]; TXNDC5 (BioGRID) [PMID 28675297]; UFL1 (BioGRID) [PMID 32807901]; VCAM1 (IntAct/BioGRID) [PMID 19738201, 22623428]; VHL (IntAct) [PMID 17353931]; WWOX (BioGRID) [PMID 30619736]; ZAP70 (BioGRID/HPRD) [PMID 11976341]; ZBTB43 (BioGRID) [PMID 27432908]; ZRANB1 (BioGRID) [PMID 35944360].